Set: tyro3
Organism: Homo sapiens
Source: Harmonizome dataset GeneRIF Biological Term Annotations
Set type: biological term
Association: gene-biological term associations from literature-supported statements describing functions of genes
Measurement: association by literature curation
TYRO3 protein tyrosine kinase. The gene is part of a 3-member transmembrane receptor kinase receptor family with a processed pseudogene distal on chromosome 15. The encoded protein is activated by the products of the growth arrest-specific gene 6 and protein S genes and is involved in controlling cell survival and proliferation, spermatogenesis, immunoregulation and phagocytosis. The encoded protein has also been identified as a cell entry factor for Ebola and Marburg viruses. [provided by RefSeq, May 2010] (NCBI Entrez Gene Database, 7301)

Genes (7):
AXL, GAS6, MERTK, MITF, PROS1, S1PR1, TYRO3
